Organism: Homo sapiens
Source: DrugCentral

Targets (5):
- PIK3CD (phosphatidylinositol-4,5-bisphosphate 3-kinase catalytic subunit delta): inhibitor; mechanism of action; pKd 8.21; kinase
- PIK3CA (phosphatidylinositol-4,5-bisphosphate 3-kinase catalytic subunit alpha): inhibitor; pKd 5; kinase
- PIK3CG (phosphatidylinositol-4,5-bisphosphate 3-kinase catalytic subunit gamma): inhibitor; pKd 5.85; kinase
- CSNK1E (casein kinase 1 epsilon): inhibitor; mechanism of action; pKd 6.74; kinase
- PIK3CB (phosphatidylinositol-4,5-bisphosphate 3-kinase catalytic subunit beta): inhibitor; pKd 5; kinase

Compound: umbralisib
